Gene list: IKZF1
Species: Homo sapiens
Database: Enrichr library BioPlex 2017
Set type: proteins that physically interact with the named protein or belong to its complex
Resource: http://bioplex.hms.harvard.edu/

Genes (35):
ANKRD27, APPBP2, ARMC8, BTBD1, CHD3, CHD4, CTBP2, CUL2, FOXK1, FOXK2, GALC, GATAD2A, GATAD2B, HSD17B4, IKZF2, IKZF3, IKZF4, IKZF5, KLHDC10, KLHDC3, MCRS1, MIB2, MKLN1, MTA1, MTA2,
MTA3, NFS1, POC1A, POTEI, RANBP10, RMND5A, WDR26, WDR76, WTAP, ZMYND19
